frontotemporal dementia and/or amyotrophic lateral sclerosis 3
Caenorhabditis elegans, Alliance of Genome Resources disease annotations

An amyotrophic lateral sclerosis that has material basis in mutation in the SQSTM1 gene on chromosome 5q35.

Identifier: DOID:0110068
Synonyms: FTDALS3
Parent terms: is a genetic disease; is a Frontotemporal Dementia and/or Amyotrophic Lateral Sclerosis
Evidence codes: IEA electronic annotation

Associated genes (5):
- sqst-1 (ZZ-type domain-containing protein): implicated via orthology, IEA based on SQSTM1 (Hsa)
- gldi-4 (ZZ-type domain-containing protein): implicated via orthology, IEA based on SQSTM1 (Hsa)
- sqst-4 (ZZ-type domain-containing protein): implicated via orthology, IEA based on SQSTM1 (Hsa)
- sqst-2 (ZZ-type domain-containing protein): implicated via orthology, IEA based on SQSTM1 (Hsa)
- sqst-3 (ZZ-type domain-containing protein): implicated via orthology, IEA based on SQSTM1 (Hsa)
